Organism: Saccharomyces cerevisiae S288C
Source: Gene Ontology annotations
Aspect: biological process
Evidence codes: IBA biological aspect of ancestor; IDA direct assay; IEA electronic annotation; IGI genetic interaction; IMP mutant phenotype; IPI physical interaction

Genes annotated directly (11):
- SPC1 (signal peptidase complex subunit SPC1): involved in, IGI with SEC11 PMID:8663399; IPI with SEC11 PMID:8663399; IBA
- SND3 (Snd3p): involved in, IMP PMID:27905431; IEA
- YDJ1 (type I HSP40 co-chaperone YDJ1): involved in, IMP PMID:1473150
- SPC2 (signal peptidase complex subunit SPC2): involved in, IGI with SEC11 PMID:8910564; IMP PMID:8910564; IPI with SEC11 PMID:8910564; IBA
- SRP102 (Signal recognition particle receptor subunit beta): involved in, IMP PMID:9679135; IBA
- SCR1 (ncRNA): involved in, IMP PMID:7925282
- SEC11 (signal peptidase complex catalytic subunit SEC11): involved in, IMP PMID:3283143
- SRP101 (signal recognition particle receptor subunit alpha): involved in, IMP PMID:1327299; IBA
- WSC4 (Wsc4p): involved in, IMP PMID:10196219
- MSP1 (protein-degrading AAA family ATPase MSP1): involved in, IDA PMID:31445887
- SPC3 (signal peptidase complex subunit SPC3): involved in, IMP PMID:9148931; IBA

Further genes annotated to more specific terms (32):
- SGT2 (Sgt2p)
- SEC63 (protein-transporting protein SEC63)
- SRP21 (signal recognition particle subunit SRP21)
- SRP68 (signal recognition particle subunit SRP68)
- STE24 (zinc metalloprotease)
- SBH2 (Arf family guanine nucleotide exchange factor SBH2)
- SEC72 (Sec63 complex subunit SEC72)
- GET4 (protein GET4)
- SRP72 (signal recognition particle subunit SRP72)
- SRP14 (RNA-binding signal recognition particle subunit SRP14)
- SRP54 (RNA-binding signal recognition particle subunit SRP54)
- ICE2 (Ice2p)
- SSH1 (Ssh1p)
- SSA2 (Hsp70 family chaperone SSA2)
- SSS1 (translocon subunit SSS1)
- MDY2 (Mdy2p)
- SSA1 (Hsp70 family ATPase SSA1)
- GET3 (guanine nucleotide exchange factor GET3)
- SEC66 (Sec63 complex subunit SEC66)
- HSP104 (chaperone ATPase HSP104)
- SSA4 (Hsp70 family chaperone SSA4)
- SIL1 (Sil1p)
- SSA3 (Hsp70 family ATPase SSA3)
- YBR137W (uncharacterized protein)
- SBH1 (Arf family guanine nucleotide exchange factor SBH1)
- LHS1 (Hsp70 family chaperone LHS1)
- FRT2 (Frt2p)
- SEC61 (translocon subunit SEC61)
- SEC65 (RNA-binding signal recognition particle subunit SEC65)
- FRT1 (Frt1p)
- SEC62 (Sec63 complex subunit SEC62)
- KAR2 (Hsp70 family ATPase KAR2)

GO term: protein targeting to ER
The process of directing proteins towards the endoplasmic reticulum (ER) using signals contained within the protein. One common mechanism uses a 16- to 30-residue signal sequence, typically located at the N-terminus of the protein and containing positively charged amino acids followed by a continuous stretch of hydrophobic residues, which directs the ribosome to the ER membrane and initiates transport of the growing polypeptide across the ER membrane.
Identifier: GO:0045047
Synonyms: protein targeting to endoplasmic reticulum; protein-endoplasmic reticulum targeting; protein-ER targeting
Parent terms: is a protein targeting; is a establishment of protein localization to endoplasmic reticulum
Child terms with annotated genes: SRP-dependent cotranslational protein targeting to membrane (21); post-translational protein targeting to endoplasmic reticulum membrane (21)
